nucleotide-binding domain leucine rich repeat containing receptor signaling pathway
Homo sapiens, miEAA, miRPathDB GO Biological process mature

microRNAs (13):
- hsa-miR-34a-5p
- hsa-miR-15a-5p
- hsa-miR-4295
- hsa-miR-130b-3p
- hsa-miR-146a-5p
- hsa-miR-34a-3p
- hsa-miR-301b-3p
- hsa-miR-892b
- hsa-miR-181a-5p
- hsa-miR-130a-3p
- hsa-miR-96-5p
- hsa-miR-23b-3p
- hsa-miR-146b-5p
